# pectoral girdle and thoracic body wall muscle

Organism: Mus musculus
Source: Alliance of Genome Resources curated wild-type expression
Aspect: anatomical structure

Genes expressed here (46):
- Arnt (aryl hydrocarbon receptor nuclear translocator): (TS24, RNA in situ) PMID:8589438
- Itga7 (integrin alpha 7): (TS21, immunohistochemistry) PMID:15739233
- Lrrcc1 (leucine rich repeat and coiled-coil domain containing 1): (TS23, RNA in situ) PMID:21267068
- Fap (fibroblast activation protein): (TS23, RNA in situ) PMID:21267068
- Asns (asparagine synthetase): (TS23, RNA in situ) PMID:21267068
- Igf2 (insulin-like growth factor 2): (TS21, RNA in situ) PMID:11923202
- Ankrd1 (ankyrin repeat domain 1): (TS22, RNA in situ) PMID:9278441
- Enpp2 (ectonucleotide pyrophosphatase/phosphodiesterase 2): (TS23, RNA in situ) PMID:21267068
- Stat1 (signal transducer and activator of transcription 1): (TS23, RNA in situ) PMID:21267068
- Fndc5 (fibronectin type III domain containing 5): (TS21, RNA in situ) PMID:12112469
- Nrk (Nik related kinase): (TS21, RNA in situ) PMID:10559491
- Thbs4 (thrombospondin 4): (TS23, RNA in situ) PMID:21267068
- Baalc (brain and acute leukemia, cytoplasmic): (TS23, immunohistochemistry) PMID:15749074
- Foxo1 (forkhead box O1): (TS26, knock-in reporter) PMID:21397048
- Dpt (dermatopontin): (TS23, RNA in situ) PMID:21267068
- Itga6 (integrin alpha 6): (TS21, immunohistochemistry) PMID:15739233; (TS22, immunohistochemistry) PMID:15739233
- Acta2 (actin alpha 2, smooth muscle, aorta): (TS22, immunohistochemistry) PMID:12478370
- Nxpe2 (neurexophilin and PC-esterase domain family, member 2): (TS23, RNA in situ) PMID:21267068
- Flnc (filamin C, gamma): (TS22, RNA in situ) PMID:10679933
- Dcun1d5 (defective in cullin neddylation 1 domain containing 5): (TS23, RNA in situ) PMID:21267068
- Pitx2 (paired-like homeodomain transcription factor 2): (TS22, knock-in reporter) PMID:17166778
- Ctcf (CCCTC-binding factor): (TS21, RNA in situ) PMID:21288905
- Csrp2 (cysteine and glycine-rich protein 2): (TS23, RNA in situ) PMID:21267068
- Chrng (cholinergic receptor, nicotinic, gamma polypeptide): (TS23, RNA in situ) PMID:21267068
- Myod1 (myogenic differentiation 1): (TS22, RNA in situ) PMID:24972797; (TS21, RNA in situ) PMID:21741963; 1 more
- Asic3 (acid-sensing ion channel 3): (TS23, RNA in situ) PMID:21267068
- Cited1 (Cbp/p300-interacting transactivator with Glu/Asp-rich carboxy-terminal domain 1): (TS23, RNA in situ) PMID:21267068
- Vegfb (vascular endothelial growth factor B): (TS22, immunohistochemistry) PMID:10340753; (TS23, RNA in situ) PMID:10340753; 1 more
- Lrrc32 (leucine rich repeat containing 32): (TS24, RNA in situ) PMID:8840187; (TS22, RNA in situ) PMID:8840187
- Mir503hg (Mir503, Mir351, and Mir322 host gene): (TS23, RNA in situ) PMID:21267068
- Pcna (proliferating cell nuclear antigen): (TS22, immunohistochemistry) PMID:35557949
- Dmpk (dystrophia myotonica-protein kinase): (TS24, RNA in situ) PMID:12915312
- Ankrd2 (ankyrin repeat domain 2): (TS23, RNA in situ) PMID:10873377; (TS25, RNA in situ) PMID:10873377
- Lpl (lipoprotein lipase): (TS23, RNA in situ) PMID:21267068
- Actc1 (actin, alpha, cardiac muscle 1): (TS21, RNA in situ) PMID:7684245
- Heatr1 (HEAT repeat containing 1): (TS23, RNA in situ) PMID:21267068
- Hes6 (hairy and enhancer of split 6): (TS22, RNA in situ) PMID:10906477; (TS21, RNA in situ) PMID:10906477
- Chrna1 (cholinergic receptor nicotinic alpha 1 subunit): (TS23, RNA in situ) PMID:1421527
- Dpyd (dihydropyrimidine dehydrogenase): (TS23, RNA in situ) PMID:21267068
- Aurka (aurora kinase A): (TS21, RNA in situ) PMID:9205101
- Wt1 (WT1 transcription factor): (TS21, RNA in situ) PMID:8382938
- Ahr (aryl-hydrocarbon receptor): (TS23, immunohistochemistry) PMID:8589437
- Nat10 (N-acetyltransferase 10): (TS23, RNA in situ) PMID:21267068
- Hs3st3a1 (heparan sulfate (glucosamine) 3-O-sulfotransferase 3A1): (TS23, RNA in situ) PMID:21267068
- Lrrc15 (leucine rich repeat containing 15): (TS23, RNA in situ) PMID:21267068
- Wls (wntless WNT ligand secretion mediator): (TS21, RNA in situ) PMID:25727890

Further genes annotated to more specific terms (36):
Aco1 Acyp2 Adamts5 Akap9 Ank3 Btbd3 Cacnb1 Capn6 Casp3 Cldn11 Des Ephb3 Ephb4 Fhod3 Gata4 Gpr83 Mc1r Msc Mstn Myh1 Myh4 Myh7 Myl1 Myo18b Nebl
Pygm Rock1 Rock2 Sema6b Slc25a3 Syne1 Syp Syt1 Tmed2 Tmem14c Wfikkn1

Identifier: EMAPA:17748
Parent terms: is a skeletal muscle; part of pectoral girdle and thoracic body wall musculature
Child terms with annotated genes: deltoid (9); subscapularis (5); supraspinatus (4); trapezius (11); infraspinatus (2); transversus thoracis (2); pectoralis (30)
